mRNA binding (GO:0003729)
Rattus norvegicus, miEAA, GO Annotations indirect mature

microRNAs (8):
rno-miR-1-3p, rno-miR-141-3p, rno-miR-132-3p, rno-miR-450a-5p, rno-miR-290, rno-let-7a-5p, rno-miR-18a-5p, rno-miR-21-5p
